Gene list: Neuroblastoma
Species: Homo sapiens
Database: Harmonizome dataset HuGE Navigator Gene-Phenotype Associations
Description: A neuroblastic tumor characterized by the presence of neuroblastic cells, the absence of ganglion cells, and the absence of a prominent Schwannian stroma formation.. A common neoplasm of early childhood arising from neural crest cells in the sympathetic nervous system, and characterized by diverse clinical behavior, ranging from spontaneous remission to rapid metastatic progression and death. This tumor is the most common intraabdominal malignancy of childhood, but it may also arise from thorax, neck, or rarely occur in the central nervous system. Histologic features include uniform round cells with hyperchromatic nuclei arranged in nests and separated by fibrovascular septa. Neuroblastomas may be associated with the opsoclonus-myoclonus syndrome. (From DeVita et al., Cancer: Principles and Practice of Oncology, 5th ed, pp2099-2101; Curr Opin Oncol 1998 Jan;10(1):43-51)|A common neoplasm of early childhood arising from neural crest cells in the sympathetic nervous system, and characterized by diverse clinical behavior, ranging from spontaneous remission to rapid metastatic progression and death. This tumor is the most common intraabdominal malignancy of childhood, but it may also arise from thorax, neck, or rarely occur in the central nervous system. Histologic features include uniform round cells with hyperchromatic nuclei arranged in nests and separated by fibrovascular septa. Neuroblastomas may be associated with the opsoclonus-myoclonus syndrome (MeSH). (Experimental Factor Ontology, EFO_0000621)
Set type: phenotype
Association: gene-phenotype associations by automated GWAS curation
Measurement: genetic association by text-mining

Genes (146):
KIR3DS1 IKZF3 KRT8 RRP1 MTPAP BRD2 PTEN AIF1 KIR3DL1 JAG1 VWA7 MYORG FASLG FGFR4 CST8 SOD1 SIGMAR1 IL31RA ADIRF CA9 ITGA2 MAPK8IP1 ZPBP2 HSPA9 PHF1
PIK3CA CNTFR TSPAN9 CASC15 ABCD1 GSTT1 SYP IL33 TAF8 APOO TP53 RASA1 CLPTM1L SLC17A1 SLC6A12 IL3 CASR ADAM9 NEFL PYGB ZRSR2 KIR2DS4 GCM1 HLA-C FRS3
HLA-A ABCC1 ALG10 ENO2 A2ML1 SIT1 PTMS KIR2DS3 HLA-B KIR2DS5 PITX3 DXO DAB2 PI4KB PTPN6 SNX5 S100B FCGR2A ANGPT4 BRAF BMS1 MAP2K1 LMO1 AQP10 EFNA3
CFP KIR2DS1 P3H3 CAMK2G CD5L AGER B4GALT1 SSX1 CCNY LINC00654 GATA1 DRD1 HLA-DRA COL11A2 JCAD KIR2DS2 TMEM217 CFL1 GAP43 BARD1 FTCD METTL25B KIR2DL2 BTN3A2 C12orf57
KIR2DL1 GRPR FAS TNFRSF6B GHR SLC18A3 FOCAD PCNT SNCA NBN TFF2 NTRK1 PDLIM1 OPRM1 MYO10 CYP2C18 LIN28B COL6A2 IL6 VEGFA DUSP12 DDX4 GSTM1 TNXB GSTP1
LMO2 FCGR3A HSD17B12 CTNNB1 TAPBPL ALK LMO3 EGFR CCDC167 PHOX2B NR4A2 KIR2DL3 NAT1 MT-TS1 CSPG4 CCDC22 COL6A1 HACE1 CCND3 MDM2 LMO4
